GO term: regulatory region RNA binding
Species: Sus scrofa
Database: Gene Ontology annotations
Description: Binding to a RNA region that regulates a nucleic acid-based process. Such processes include transcription, DNA replication, and DNA repair.
Identifier: GO:0001069
Parent terms: is a transcription regulatory region nucleic acid binding; is a RNA binding
Aspect: molecular function
Evidence codes: IEA electronic annotation

Genes annotated directly (1):
- DHX9 (DExH-box helicase 9): enables, IEA
